Organism: Homo sapiens
Source: Enrichr library Enrichr Libraries Most Popular Genes
Set type: genes that appear most often in gene set libraries or data types
Resource: http://amp.pharm.mssm.edu/Enrichr

Genes (102):
- POLR2C (RNA polymerase II subunit C)
- INTS5 (integrator complex subunit 5)
- AQR (aquarius intron-binding spliceosomal factor)
- SPRYD4 (SPRY domain containing 4)
- NDUFAF1 (NADH:ubiquinone oxidoreductase complex assembly factor 1)
- PSMD6 (proteasome 26S subunit, non-ATPase 6)
- ABT1 (activator of basal transcription 1)
- SSBP1 (single stranded DNA binding protein 1)
- YKT6 (YKT6 vesicular SNARE protein)
- PARL (presenilin associated rhomboid like)
- ZC3H10 (zinc finger CCCH-type containing 10)
- EIF3G (eukaryotic translation initiation factor 3 subunit G)
- DNAJC11 (DnaJ heat shock protein family (Hsp40) member C11)
- AARS2 (alanyl-tRNA synthetase 2, mitochondrial)
- MED4 (mediator complex subunit 4)
- UBE3D (ubiquitin protein ligase E3D)
- CIAO3 (cytosolic iron-sulfur assembly component 3)
- SF3A3 (splicing factor 3a subunit 3)
- TACO1 (translational activator of cytochrome c oxidase I)
- DHDDS (dehydrodolichyl diphosphate synthase subunit)
- EIF2D (eukaryotic translation initiation factor 2D)
- KCTD5 (potassium channel tetramerization domain containing 5)
- EIF2B1 (eukaryotic translation initiation factor 2B subunit alpha)
- DDX47 (DEAD-box helicase 47)
- POLR1F (RNA polymerase I subunit F)
- RSAD1 (radical S-adenosyl methionine domain containing 1)
- CDC73 (cell division cycle 73)
- MED23 (mediator complex subunit 23)
- TSFM (Ts translation elongation factor, mitochondrial)
- RNU11 (RNA, U11 small nuclear)
- RPLP0 (ribosomal protein lateral stalk subunit P0)
- RPS3A (ribosomal protein S3A)
- RARS1 (arginyl-tRNA synthetase 1)
- NLE1 (notchless homolog 1)
- RPS20 (ribosomal protein S20)
- INTS1 (integrator complex subunit 1)
- RRP1 (ribosomal RNA processing 1)
- NECAP2 (NECAP endocytosis associated 2)
- TATDN3 (TatD DNase domain containing 3)
- SAAL1 (serum amyloid A like 1)
- NSL1 (NSL1 component of MIS12 kinetochore complex)
- CSTF3 (cleavage stimulation factor subunit 3)
- NME1 (NME/NM23 nucleoside diphosphate kinase 1)
- NOL7 (nucleolar protein 7)
- MRPL44 (mitochondrial ribosomal protein L44)
- MRPL39 (mitochondrial ribosomal protein L39)
- TK1 (thymidine kinase 1)
- IFT38 (intraflagellar transport 38)
- XTBD1 (XRN2 binding domain containing 1)
- ARL8B (ARF like GTPase 8B)
- NDUFV1 (NADH:ubiquinone oxidoreductase core subunit V1)
- DRG2 (developmentally regulated GTP binding protein 2)
- RRS1 (regulator of ribosome synthesis 1)
- NDUFB10 (NADH:ubiquinone oxidoreductase subunit B10)
- ALKBH2 (alkB homolog 2, alpha-ketoglutarate dependent dioxygenase)
- UTP25 (UTP25 small subunit processome component)
- CPSF1 (cleavage and polyadenylation specific factor 1)
- RBM45 (RNA binding motif protein 45)
- R3HCC1 (R3H domain and coiled-coil containing 1)
- GATC (glutamyl-tRNA amidotransferase subunit C)
- COQ10B (coenzyme Q10B)
- MED18 (mediator complex subunit 18)
- INTS12 (integrator complex subunit 12)
- SNHG7 (small nucleolar RNA host gene 7)
- ERLIN2 (ER lipid raft associated 2)
- COMMD2 (COMM domain containing 2)
- EARS2 (glutamyl-tRNA synthetase 2, mitochondrial)
- EIF2B4 (eukaryotic translation initiation factor 2B subunit delta)
- NDUFAB1 (NADH:ubiquinone oxidoreductase subunit AB1)
- TRIAP1 (TP53 regulated inhibitor of apoptosis 1)
- IARS1 (isoleucyl-tRNA synthetase 1)
- THSD1P1 (thrombospondin type 1 domain containing 1 pseudogene 1)
- LRRC59 (leucine rich repeat containing 59)
- ATG16L1 (autophagy related 16 like 1)
- RPL36 (ribosomal protein L36)
- PRPF18 (pre-mRNA processing factor 18)
- HNRNPUL1 (heterogeneous nuclear ribonucleoprotein U like 1)
- DCP1A (decapping mRNA 1A)
- FLJ40852
- METTL2B (methyltransferase 2B, tRNA N3-cytidine)
- ZCCHC4 (zinc finger CCHC-type containing 4)
- SNHG11 (small nucleolar RNA host gene 11)
- FRA10AC1 (FRA10A associated CGG repeat 1)
- NOP10 (NOP10 ribonucleoprotein)
- SLC30A5 (solute carrier family 30 member 5)
- COG8 (component of oligomeric golgi complex 8)
- DDX46 (DEAD-box helicase 46)
- ZCCHC9 (zinc finger CCHC-type containing 9)
- RPS15 (ribosomal protein S15)
- FRG1 (FSHD region gene 1)
- TRIP4 (thyroid hormone receptor interactor 4)
- CRBN (cereblon)
- ADPRS (ADP-ribosylserine hydrolase)
- VTA1 (vesicle trafficking 1)
- TAB1 (TGF-beta activated kinase 1 (MAP3K7) binding protein 1)
- NOC3L (NOC3 like DNA replication regulator)
- MRPL38 (mitochondrial ribosomal protein L38)
- GFM1 (G elongation factor mitochondrial 1)
- ACP2 (acid phosphatase 2, lysosomal)
- METTL2A (methyltransferase 2A, tRNA N3-cytidine)
- LOC100505549
- TOMM22 (translocase of outer mitochondrial membrane 22)

Gene list: ENCODE TF ChIP-seq 2015
